GO term: GDP-galactose:mannose-1-phosphate guanylyltransferase activity
Species: Arabidopsis thaliana
Database: Gene Ontology annotations
Description: Catalysis of the reaction: GDP-beta-L-galactose + alpha-D-mannose 1-phosphate = GDP-alpha-D-mannose + beta-L-galactose-1-phosphate.
Identifier: GO:0010471
Synonyms: GDP-L-galactose:mannose-1-phosphate guanylyltransferase activity
Parent terms: is a guanylyltransferase activity
Aspect: molecular function
Evidence codes: IDA direct assay

Genes annotated directly (1):
- VTC2 (GDP-L-galactose phosphorylase 1): enables, IDA PMID:17485667
